Pathway: Nucleotide Sugars Metabolism
Species: Homo sapiens
Database: PathWhiz, Enrichment Map gene sets
Identifier: PW000031

Genes (8):
UXS1, UGP2, GALK1, PGM1, GALT, GALE, GCK, UGDH
